GO term: microtubule minus-end binding
Species: Danio rerio
Database: Gene Ontology annotations
Description: Binding to the minus end of a microtubule.
Identifier: GO:0051011
Parent terms: is a microtubule binding
Aspect: molecular function
Evidence codes: IBA biological aspect of ancestor; ISS sequence or structural similarity

Genes annotated directly (2):
- tubgcp3 (tubulin gamma complex component 3): contributes to, IBA
- camsap1b (calmodulin regulated spectrin associated protein 1b): enables, ISS; IBA

Genes annotated directly: enables, IBA (4):
camsap2a, camsap3, haus4, numa1
